Organism: Homo sapiens
Source: Probes & Drugs

Targets (10):
- CYP1A2 (cytochrome P450 family 1 subfamily A member 2): biochemical pActivity 4.4
- PARP1 (poly(ADP-ribose) polymerase 1): biochemical pActivity 4.96; cellular pActivity 4.72
- CYP2D6 (cytochrome P450 family 2 subfamily D member 6 (gene/pseudogene)): biochemical pActivity 4.7
- PARP2 (poly(ADP-ribose) polymerase 2): biochemical pActivity 4.7
- KDM4E (lysine demethylase 4E): biochemical pActivity 4.53
- LMNA (lamin A/C): biochemical pActivity 8.89
- HSD17B10 (hydroxysteroid 17-beta dehydrogenase 10): biochemical pActivity 4.5
- ALDH1A1 (aldehyde dehydrogenase 1 family member A1): biochemical pActivity 4.43
- CYP2C9 (cytochrome P450 family 2 subfamily C member 9): biochemical pActivity 4.9
- HPGD (15-hydroxyprostaglandin dehydrogenase): biochemical pActivity 4.5

Compound: INO-1001
